Organism: Saccharomyces cerevisiae S288C
Source: Gene Ontology annotations
Aspect: biological process
Evidence codes: IBA biological aspect of ancestor; IDA direct assay; IEA electronic annotation; IMP mutant phenotype; ISA sequence alignment

Genes annotated directly (2):
- MSK1 (lysine--tRNA ligase MSK1): involved in, IEA; ISA PMID:2016746
- KRS1 (lysine--tRNA ligase KRS1): involved in, IDA PMID:3888626; IMP PMID:7628447; IEA; IBA

GO term: lysyl-tRNA aminoacylation
The process of coupling lysine to lysyl-tRNA, catalyzed by lysyl-tRNA synthetase. The lysyl-tRNA synthetase is a class-II synthetase. The activated amino acid is transferred to the 3'-OH group of a lysine-accetping tRNA.
Identifier: GO:0006430
Parent terms: is a tRNA aminoacylation for protein translation
Child terms with annotated genes: mitochondrial lysyl-tRNA aminoacylation (1)
